Gene set: Nr1h4
Species: Mus musculus (genes given as human orthologs)
Database: Harmonizome dataset JASPAR Predicted Mouse Transcription Factor Targets 2025
Description: nuclear receptor subfamily 1, group H, member 4. This gene encodes a ligand-activated transcription factor, which shares structural features in common with nuclear hormone receptor family, such as a DNA-binding domain that targets the receptor to specific DNA sequences, and a ligand-binding domain, which interacts directly with the ligand and contains a ligand-dependent transcriptional activation domain. This protein functions as a receptor for bile acids, and when bound to bile acids, regulates the expression of genes involved in bile acid synthesis and transport. Alternatively spliced transcript variants encoding different isoforms have been described for this gene. [provided by RefSeq, Aug 2011] (NCBI Entrez Gene Database, 9971)
Link: https://ncbi.nlm.nih.gov/gene/20186
Set type: transcription factor
Association: target gene-transcription factor associations predicted using known transcription factor binding site motifs
Measurement: association by computational motif search

Genes (2379):
PRAMEF7, VN1R5, SYCP3, SPIN2B, DEFA6, PRL, IFNA7, FBXW12, EIF1AY, MSANTD5, OR5P2, CYP3A5, ZNF34, H2AL3, OR8K3, ALYREF, SSX4B, ZNF429, MAGEA10, KRTAP4-5, SPOP, RDH16, OR14C36, OR5B3, SULT2A1,
CLDN34, KLK1, SERPINB9, MRGPRX1, ZNF845, CWC22, LILRB5, OR5AN1, KLRC1, OAS1, KRTAP10-11, OR4B1, FAM9B, GBP6, OR4A16, SERPINA3, SLC22A9, CSTA, GZMB, TAS2R14, H2AB2, OR4X2, H4C15, LMBR1, PCDHB5,
OR4C15, POTEA, PRSS2, SIRPB1, TSPAN32, HSD3B1, KRTAP4-3, VN1R4, OR10AG1, FPR2, CES2, KRTAP4-1, APOL3, SPAM1, CHIA, TRIM5, LOC107987479, HRNR, OR2AG2, OR10A3, OR8G5, RBMY1D, SERPINB6, GSDMC, RNF26,
OBP2B, ZNF233, DDX59-AS1, SLCO1A2, OR10AD1, IFT70B, CLEC4C, BGLAP, ATP5F1E, UGT1A7, SGPP2, CCL27, MIDN, AIFM2, BCL2A1, NR1D2, REG1B, EBF4, UBE2Z, OR5P3, FMO4, AOC1, ZNF724, KRTAP5-2, ACP4,
CES1, KLRB1, KRTAP5-11, OR2D2, LCE5A, TCL1B, ENO1, ADAM20, SPATA31F1, SMIM22, OR7A17, PPP1R2B, CLEC2D, LY6S, CELA3A, UGT2A1, MUC15, SLFN12L, OR2T5, DYNLT1, OR5H15, MS4A6A, COPS3, MRPL37, TAS2R10,
GSDMA, CYP2A7, IFIT1B, SPNS1, COX6A1, SRP54, CD300LF, IFNL2, PCDHGA5, DSG1, OR10H2, MRPL24, ERVFRD-1, COMTD1, GDNF, C4A, LTF, NAT8, PSMB11, PM20D1, VWF, OR1N1, VWA3B, PRNP, MYDGF,
CDC5L, SLC12A1, VPS72, TXN2, PRR23B, CEP295NL, TMEM92, OR4E1, ATP1A4, ZNF385A, KCNJ1, OR2H1, OR5M1, SNRPA1, SEMA4G, TRIM6-TRIM34, RNASET2, EIF3L, TLE6, IL22RA2, TNFRSF11A, CDPF1, NELFE, AK1, RASEF,
SHBG, ENTPD4, AKR1B10, UNC93A, ATAT1, OR14A2, OR7G3, CCDC42, SEMG2, CLSPN, VSIG10L, SLC39A12, LRRC66, CSTB, AADACL4, DYNLT4, OR56B2, SPATA17, OR6B3, RHOD, GPR160, LRP12, CSF3, ZNF780A, AP1M2,
KCTD11, PADI6, TANK, OR52N2, GPA33, OR8D1, IDI2, TCP10L, DEFB4B, ZBP1, RTL8C, COX6C, OR3A1, STRA8, TRIM72, MRPS35, CDH17, SAXO1, BLNK, ARX, PLD6, TMEM131, SGK3, BBS4, CCDC120,
ADCY7, DNAJB5, SMCO2, ASGR1, ACR, DEFB132, OR56A4, DEFB118, DNPH1, CDHR5, SEMA4B, RPTN, PDCD1, MMP1, HNRNPH1, LRRC2, CIMAP1A, SEC14L3, IRGM, SLC6A11, OR7E24, UBQLN3, ATP6V0D2, SENP2, ANKRD13D,
AP1G1, SLC60A2, NDUFA5, ECI2, SGIP1, SMIM9, CEBPZOS, TCHHL1, PPM1H, TRIM28, KRT6C, PCTP, SERPINA2, TBXA2R, RFC4, PCYT2, FBXO39, TOMM6, CBR1, IL33, UCP3, CD209, ZNF775, SLC38A1, OR4S2,
SLC30A8, SLC30A3, CCDC68, LRRC14B, CPEB3, SULT1E1, VPS25, ZC3H10, CLCA4, TPST1, UNC13D, THOC7, KHDC1L, SKIC2, CTSG, PRKD1, UBL5, TIGAR, FAN1, SVIL, UCHL3, ANG, ERLIN2, PKN1, SLC25A3,
DUS2, ETFBKMT, SPEM3, REG1A, AMPD3, RP1L1, SLC22A8, TYW5, PLAC1, SPHKAP, AREG, OR4F17, KCNAB1, YTHDF3, OR5D18, ATP2C2, SPSB2, PHF11, SCGB1C2, DMRT3, DNAH12, DOC2A, VAMP5, PAPOLG, CKS1B,
CHCHD4, ACSM1, OR51F1, GLTPD2, PADI4, SYNDIG1, UCN, THTPA, DEFB105B, OR10A2, AKAP9, UBA2, OR1J4, SLC24A5, SGMS2, ATF4, ISCA1, UBE2Q2, EPB41L1, SLC6A20, SMIM19, CD59, SLC20A2, SMARCAD1, SSC4D,
FBXO25, LAMTOR3, DTD1, IMPG1, PROC, SLC31A1, NXF2, KRTAP13-3, COX10, NAGK, DPEP2, PANX2, RPS27A, RIPOR3, GPR146, BPIFB1, ALPK3, DLG1, TET3, HLA-DRA, IL1R2, IQANK1, KLK12, NPFFR2, MRPL46,
HSPB8, RAB3B, MLF1, TMEM147, TMEM144, SLC68A1, PRKAR2A, OR5AL1, SERPINA1, LY6L, CDK2AP1, SERPINC1, OR10W1, PMEL, OR56A3, CPT1A, IMPA2, C1QTNF1, GRID2, PRSS33, OR7G2, CUL2, SLC22A2, TVP23C-CDRT4, TTBK1,
G6PC2, PLXNB1, SACK1G, S100A14, SLC35D4, ZNF747, LDHD, ATP4A, UCMA, GPHRA, SLC25A48, POC1A, HSPE1, FAM177A1, TRH, WNT10A, ANKLE1, APOL6, EMC3, FANCD2, CLEC12B, ANO8, HLA-DMB, KRTAP3-3, SLC11A1,
FAM25G, VTCN1, CHRM5, MMP12, RTEL1, ZSCAN20, TACR1, ATP5MJ, CEND1, GPR68, TPCN1, RETNLB, TRAPPC10, MYOD1, BLVRA, CREB5, NLRP9, HELZ2, SPACA3, TMEM217, RDH12, TNIP1, DDO, OCEL1, NANOS3,
LRFN4, CYP4F8, ATP5MC3, SMIM35, DRC10, CDC37, PRR30, SAP30BP, OR5M11, RASSF9, PAM16, ZFAT, APEX1, OSGEP, CYCS, IGFLR1, SPG21, SERPINB3, COX5B, EHMT1, LYPD4, BLOC1S6, HERC1, TRAPPC12, SIL1,
DMRTC2, AGBL4, ZNF260, SLC37A4, MEA1, TIAM2, CPNE2, SMPDL3A, ACOT1, REG4, OR2Y1, OR51B6, ZIC3, RNF25, DLC1, BMAL1, ABCB1, ASAP2, RNF19A, TRPM6, CHGA, LIN37, DUSP10, OR1A2, NAA30,
NOM1, FERMT3, CD200R1, ALKBH7, CCL17, FASTK, MORC2, GALNT2, POLRMT, TPCN2, ERC2, TSFM, NUDT12, MUSK, HEATR6, XAF1, NPPC, CCDC117, XPNPEP1, MTHFD1, PIM2, SPATA20, ASB6, ADD2, MAP3K21,
CFAP141, SMIM44, FBXO15, RNGTT, HS6ST1, SLC4A7, ZFR2, MRPS15, PTF1A, PLSCR1, ENDOU, BPIFA1, CD177, NDUFAF1, GRM1, FGF4, TP53INP1, LATS2, OR6A2, PAPPA2, DPYS, GSTM1, HYAL4, PLIN4, CUL4B,
CENPP, SLC12A6, PCCA, XKR6, IGSF23, PARVA, FAM13C, PGAP6, FHIP2B, TMEM164, MARCO, WNT2, EEF1A2, FCHSD1, CHRNA2, TMEM135, CALHM1, RNASE10, PLSCR3, KCNK9, EIF5A2, AS3MT, FZD4, TRPM4, BIN3,
PIAS2, SS18L2, FAM81B, ZNF169, UXT, C1R, IDUA, STC1, TRIM47, OXCT1, OR4C12, LCN10, OR2AJ1, GAPDH, FABP3, LRRC52, ATXN7, MYRF, UGT1A3, N4BP3, CARD14, SAP18, DNAJC8, ST8SIA3, DNMT3B,
SEMA3B, PLB1, CST3, SDR39U1, AGA-DT, TMBIM1, HPD, OR2AP1, TDRD9, ASB15, ALPP, ZNF496, ANTXRL, BECN2, RGSL1, OR9Q1, TNFRSF10D, SDHD, TIMM8B, RNF7, GNRHR, RAB25, CXCL3, PLCB3, LAMTOR5,
HSPA5, SFT2D1, IARS1, FAM237B, WASL-DT, CSNK1G1, GPR143, TYR, GABRR2, KLHL8, ZC3H18, PLEKHS1, SPTLC3, CIB3, MYRIP, A1BG, TRIP4, POMC, PRPS1L1, GPR87, TSEN2, ZUP1, SPATA45, MIER3, ENO3,
PLD3, KNCN, OR1B1, PRR5L, JMJD1C, CCDC83, CPPED1, PLVAP, ATP6V1G2, VSIG4, ADGRG3, POLG2, RAMAC, SMIM12, HMCES, HTR1A, ARPP19, RPP40, CLIC3, KMO, CIB2, CPT2, OR9K2, HOXB8, RBPMS2,
KRT25, CD19, LIPN, CSRP1, FOXQ1, IRF4, PRKCB, CYP4F2, MYH1, PHB1, CATSPERZ, MCCC1, HLA-DOB, KDF1, PTRH2, DNAH14, ZC3H14, ACBD7, TARBP2, TBC1D21, CLHC1, RNASE3, RNF4, LACTBL1, HGD,
EPS8L3, RAET1E, COX7A2, THUMPD1, ARHGAP9, PDPK1, COMMD3, MTF2, RCAN1, RUSF1, ZNF475, SLK, ACTR3B, AP1S1, FBN1, NOBOX, PRPH2, DAAM1, TIPE1, SNAPC5, TDRD12, CALHM3, CTAG1B, UBQLNL, ZNRF1,
ACE, ANKRD9, CHP2, MED12L, WDR20, ZFAND6, CBY3, PLP2, TRPV4, TRPV3, EFNA4, OR6Y1, TNNI2, SLC6A8, NDUFS6, DNMT3A, PRKAG3, IL2, GKN1, UTS2, MRPL36, BCAM, STEEP1, DPEP2NB, NLGN3,
F13B, EMB, UBA3, MOB1B, TRMU, IL11, MRPS11, TPSG1, PTGIR, MYO3B, IGFBP1, NGF, WFIKKN1, AGR3, AK8, TIMP3, NLRP1, RTP4, RASSF1, NMNAT3, KHDRBS2, NISCH, OR10Q1, TGFBI, ABHD16B,
DYRK1B, CCM2L, TMEM190, NOSTRIN, PDE4A, GCN1, FAM236B, BEX4, TESC, GFY, SCNN1B, MLXIPL, CTXN2, SLC6A12, PTGES2, TPGS1, PRSS56, CDC50B, CYP2J2, SYTL4, SDHB, TGM3, ANXA6, SLC25A23, ITIH1,
OIT3, TREML4, ZNF791, UBE2A, SLC5A10, CTHRC1, COQ10B, MIER2, LMNTD1, CIMIP4, ALDH3B2, IGSF8, GEN1, MAGEB5, SMC6, IBSP, SLC28A2, DDIAS, SPATA46, DEFB130B, MIURF, IL12B, ZBTB24, OR4C11, ARL3,
PLCXD1, CCDC54, OR10G9, DTNBP1, HBZ, MED12, CRLS1, BLTP3B, ILF2, STIP1, PLA2G12A, HCK, ABHD17A, FUNDC2, DISC1, TMEM213, OR4C46, SFMBT2, CYP4F12, MBD3L1, MOCS2, CLEC3A, MAPKAP1, STK26, SYT13,
NAA80, TENT5D, OSR1, FXR1, TACR2, TOR1AIP2, WDR13, FBP1, CFAP99, GZMK, NDUFB10, SHISAL2A, AAGAB, EBF2, CLCA1, ATP6V0D1, USH2A, LRTM1, FAM161B, B3GNT4, COQ6, TTLL4, PNKD, SMIM10L2B, OR5K4,
PNPT1, PATZ1, OR2A14, TLR3, CNGA4, MRPS31, STMN4, SPRY1, MRPL58, SHARPIN, CRNN, KRT14, SMIM10L1, FAM114A2, LPA, FXYD3, MAF1, RTP1, TCEAL1, SP8, MPL, SYCE3, MTA1, MFAP3, SMARCD1,
DGAT2L6, OR5B12, HRH2, IL36B, TM6SF2, SLC9A7, PLD4, ASIC1, ADPRHL1, ASDURF, ZEB1, NIPAL4, LLGL2, FIGLA, ANKRD2, AGPAT5, PADI3, TET1, AAMP, UGT1A6, DACH1, KDELR2, CYB5R2, TMEM231, PPM1F,
RHCG, TSEN54, CYP24A1, PXMP4, AASDH, DCAF13, KLHL26, ZFP82, VCL, TRIM42, PFDN4, MCOLN1, MBD3L5, GPIHBP1, SYNJ2BP, STYK1, TEDDM1, BORCS7, PATJ, TUFT1, PARD6B, ZDHHC13, OAS3, PHACTR3, PDE11A,
CDC34, RD3L, RFC2, HSPD1, KCTD21, HSD17B4, DHDDS, TMEM161B, EVC2, VMAC, PRSS55, OR4D11, SYTL3, PPP1R12A, SLC25A27, MDN1, WFDC11, NDUFB5, EPHB4, ATP1A3, NPTX2, PRDM11, FOXJ1, SLC35B2, GNG10,
SUSD6, MX1, TIMM9, MFAP2, ZNF106, CRB3, HPDL, NANOS1, ADM, RRN3, LDHB, IPO13, CETN1, GUCA1B, LIPC, CCDC91, TSPO2, PPP2CA, OR10X1, CYP39A1, SRGN, OTUD3, FZR1, MCRIP2, ATP5PO,
CNGB1, UNC50, GCGR, SPAST, DPH7, CHCHD6, FCRLA, SEC14L5, DDI2, APOC3, OR2AK2, PXMP2, LHFPL3, MAP3K15, NSUN6, NANP, LRRC32, TRIM21, KANK2, TWF2, AHCY, SYS1, FXYD2, NPR2, TTPAL,
SPON2, GOLIM4, CLCN7, SEC24B, STX7, PLK4, SFMBT1, COA5, SPICE1, KRT27, SLC4A9, SACK1A, AKT1S1, MVP, GOLGA1, IFIT3, SLPI, NINL, FGGY, SEMA3G, CNTFR, CYP2S1, SLC18B1, STYX, CDKL5,
GATA6, IRAG1, TMT1A, ITGA6, MRGPRD, KCTD17, CLEC4A, WWP1, MAD2L1, CDRT4, ENTPD8, IL20RB, PRKD2, MEN1, ZNRF2, HDAC8, SUPT20HL2, TCEA2, SRRM3, ACRV1, MATN1, KRT5, PLA2G4D, OR8H3, ZNF385B,
ABHD2, NUP43, STMND1, TYK2, ATP6V0B, LAMP1, TGM1, BARD1, DMWD, ABRA, MADCAM1, RHOA, TMEM220, GAD1, PBDC1, KISS1R, HSP90B1, COLQ, STX8, HEPACAM2, FAM229A, FRRS1, NQO2, PRLR, EDDM3B,
GUCY2C, SARDH, AVPR2, CA6, SSTR5, VPREB1, CACNA1A, TCF7L2, HES3, URM1, CXXC1, OR52A5, OGDHL, CPXCR1, SLC26A6, PIGR, DOT1L, TBX22, MAGEB6, DHCR24, TNFRSF1A, AIFM1, SGSM1, TLR4, CAPRIN1,
DHCR7, SPAG4, NGRN, METAP1, WDSUB1, CWF19L1, CC2D1B, AANAT, EIPR1, NAXD, PRXL2B, AFG1L, TEPSIN, GASK1B, BBLN, RTL9, STPG4, LCE7A, CHD9NB, GSDMD, NDEL1, ATP7A, OTP, IL25, NPEPL1,
SERPINB1, TRMT44, PDHA2, CDIP1, WWP2, EMD, VAV1, KIFC1, TNFRSF12A, KBTBD8, EPHA2, COL9A2, IGSF6, FGG, CEL, MYCBP2, MAPKAPK3, MAPK4, SERPINA6, ODF1, CCNDBP1, CBX7, DNAJC15, BUD13, SCD,
PTPRCAP, ZMIZ2, CYSLTR1, AQP7, FHL2, ADGRA2, CSF2RA, LDLR, FNDC5, TMEM74B, MRPL40, PHOSPHO2, TMEM259, CMTM2, CYP19A1, ECM1, ANKRD37, EXOSC6, KCNJ14, CACNA2D4, HTR4, TEX38, MMEL1, TAS2R42, SCLT1,
ALG12, IL17F, CRELD2, GALNT1, KIF17, NLRP4, DEFB125, IRX4, TRAF4, TMEM184B, DHRS7, MARVELD1, RNASE1, TXNDC11, COTL1, DERL3, ADH7, LRRC61, ADAT3, NKTR, MCOLN3, TMEM71, SLC2A12, EPS8, SYCE2,
DIRAS1, EML4, COPRS, TFPI2, INTU, SH2D5, CABLES2, RNF167, TNNI3, TRIM15, TRIM16, PRMT1, PRICKLE1, ECSIT, FAM167A, SLC5A4, FER1L5, SBK2, NDRG3, PDILT, AKAP3, KLHL34, OVGP1, BCAP29, DNAI2,
SULT4A1, FAM170B, OASL, GDA, MBD6, SLC25A13, TNFRSF14, FPGS, GLYCTK, ARHGAP8, VASH1, TLR5, MTSS1, GMPR, FOXI2, MS4A13, NR0B1, SRP9, METTL6, SRXN1, SYT12, MFSD1, SPATA2L, PES1, MASP1,
SLC1A7, GOT2, DUSP8, CNNM4, OTOF, PDE4C, NCBP3, SPART, KMT5B, VPS50, CFAP210, NOPCHAP1, DEUP1, SPATA31H1, SAXO5, POFUT3, DLGAP5, FAM151B, NUCKS1, KLC4, CHCHD2, RABGGTA, CCL22, OR6C74, ZNHIT6,
CLPX, WDR77, PITRM1, MPG, ZSCAN21, NAA15, SNX1, BOLA2B, OR1I1, POGLUT1, CDS2, RECQL5, OPN4, OR5M9, CIAO2A, TTLL13, SEPTIN5, MACROD2, CDC42EP1, RAB6B, NFKBID, ZGLP1, FAHD2A, MAPK1IP1L, OCIAD2,
ZNF143, ZNF148, GAL3ST3, HEMGN, KCNJ16, AGBL5, FRMPD4, IL18BP, GALP, POLR1B, OR4C45, OSBPL11, ACRBP, LEP, EXOC6, TMEM39A, STK36, SLCO1B1, SDF2, SLC39A2, ADAD2, SSTR4, TKTL1, TKTL2, ATG10,
PPARG, SUPT6H, FGD2, MBNL2, EIF2AK4, AKAP6, VPS45, PPP2R5B, DTHD1, BBS9, ZSWIM1, ERRFI1, DMKN, FIZ1, DDX18, TXNRD2, ANAPC15, NDUFV3, KDM4C, L3MBTL2, SEPHS2, IFNGR1, TRIM31, TFF2, STX17,
AHNAK2, FKBP3, GPX2, RAG2, USP7, PDE4D, TASL, SMIM29, H2BC13, TMEM270, MAJIN, FAM246A, VMP1, CAMKK2, RBBP8NL, MYLK4, RGS1, PEX11G, GSTA5, CHRNA9, PINX1, SOD3, RRH, PRIM2, KLHL6,
CTNNA1, ACCSL, ZNF8, VIL1, ICMT, TBCK, CROCC2, ASAH2, PPY, HOMEZ, CIRBP, EMC2, SUMF1, COL15A1, MOGAT2, PMFBP1, PGAP1, COL8A2, PHB2, SH2D7, ASPM, SMARCD3, COX20, HABP2, MBL2,
KLHL35, TMCO1, TMEM183A, PRKRIP1, OR2F2, EMG1, ALX1, CLEC10A, PLG, DOP1A, TOMT, ODAPH, INSYN2B, TEX47, STMP1, EXOC1L, SPMIP4, BRIP1, ZBTB7B, DENND2D, PGPEP1, CDH26, SOS1, UBXN10, YWHAH,
LRRC4, MRPL16, P2RX1, ZDHHC21, KCNF1, POLR3K, BPIFB4, RNASE12, EMX1, DNAJC19, SMIM24, CERS6, GABRB3, SLC13A3, AKIRIN1, CCL23, FEZF2, TRIM23, SUN1, C5AR2, PIK3R6, ABCD2, METTL24, PPP1R36, KCNK16,
DCAF17, LPO, NLRP2, WDR25, SNX17, SNX15, ECHS1, PFKFB4, FGF6, RAMP3, CENPQ, NR4A1, MPP2, TCEAL6, SLC44A5, RIMBP3C, SUSD5, DPPA2, TTLL6, PARP16, EVL, RPS6KA1, WDR54, OXTR, BRMS1L,
THRSP, ANKRD16, HAUS1, CA8, FBLN2, HBS1L, CD300C, QRFPR, SPIDR, PCBD1, OR52H1, CAMKV, GPR4, GPR161, SNX24, GRB7, CYB561, PDZK1IP1, NDUFC2, C1QTNF3, SLC11A2, GJD4, SBSN, CASKIN1, DDTL,
ABCB11, METTL8, FIBP, MRPS33, NUTF2, RPL27, DIP2C, MAN2C1, RCAN2, ATP5F1A, PNMA8B, H1-5, FBH1, ACTMAP, MAB21L4, ACOD1, ODAD2, TSBP1, SLC67A1, CADPS2, STS, DRC1, XRCC4, SERPINB5, ELP5,
HDDC3, RAPGEF5, NKIRAS1, PDP2, FAM193A, TH, TXNL1, RCE1, TEAD2, GALNS, KLK15, ZCCHC12, KIAA0753, SORCS2, SERPINA9, TMEM139, ENTPD3, HESX1, TPSB2, DCAF7, TNP2, ZNF628, ELOF1, OTUD7A, OR8B12,
HDAC9, BTN2A2, CH25H, NUP160, RPA3, CCSAP, SIGMAR1, TTYH1, TBPL2, PLA2G4E, WDR73, ANKRD35, LIMS2, ACKR4, PRRX2, ADGRF3, USP38, PIK3R4, IGDCC4, TMPRSS13, OTOGL, XPR1, MSANTD3, GUCA2B, OR8K1,
CKAP2L, PXDN, ZNF644, GDAP1L1, SPATC1L, ICAM2, MAP4K2, NFX1, KAT2B, RHOG, PFKFB2, PSRC1, SRPRB, FARSA, TMEM167A, TXNDC17, HACD4, TEN1, UMAD1, SPACA1, APIP, ASGR2, TAX1BP1, RASSF3, CHD9,
TREML1, MRO, RNF8, SLC35B1, S100A9, GNG13, PLK1, DPPA5, CLEC5A, SREBF1, DZIP1L, ZPBP2, CHCHD1, WDR59, KIF20B, CA2, HDHD2, GPLD1, CA1, LYNX1, MTERF2, MTERF1, SHCBP1L, TAS2R1, NOL8,
LARS2, KRCC1, DUSP16, APLN, WTAP, SCO2, LNX1, AIG1, THAP4, SCGB3A2, VIPAS39, LMAN1, ATP11B, RXFP4, NIPSNAP3A, GPR52, ARHGEF3, FGD1, RENBP, SELPLG, NFE2L1, RNF13, PSMA6, SCARA5, KLHL30,
LTBP3, REXO2, TUBA3C, POLR2J3, MAD2L1BP, LRP1B, PRRG3, SMARCA5, OR2AT4, RPL15, GSE1, SLC45A3, TMEM9, TAGLN2, VWCE, TXNRD1, MSGN1, F8, FCAMR, ARMC3, MIOS, GPCPD1, LYPLAL1, MCM3AP, RPL26,
FPGT-TNNI3K, IQCF3, TMPRSS2, LMNTD2, MYZAP, PLN, ZNF526, PRRC1, TPRA1, TUBGCP6, SUDS3, KIAA0040, PIMREG, GRK3, ANKRD40CL, DNAAF6, OR8G3, SLC61A1, DDIT3, ADRA2C, PLA2G6, SLC7A6, EFCAB13, KCTD15, GPC1,
MRPS2, LRP5, MAP6, KLK6, KLK10, TIPE2, SEC14L4, CT45A10, TRIM58, OR9I1, HPX, MKRN2, ZFPM1, RAB22A, PCP4, TTI1, AHR, RAD51D, SYNE1, SYNE2, PHKB, CERS3, LCT, NLRC5, EDN2,
ERICH2, ZSCAN2, SLA2, STAT6, PCDHGB2, DUSP28, APBA2, MRPL47, G0S2, NSD1, GNG4, CIDEA, ZNF473, FRS3, TMEM182, RUFY1, RHBG, LDAH, PURA, RPRD1B, NCAM2, NNMT, TEX36, OR5AC2, POU5F1,
SIAE, LETM1, ICA1L, KLHL22, NFE2, GPT, FEM1C, ZNF768, MDFI, STK38, LUZP1, DENND6B, SULT6B1, ANKK1, PRSS36, GABPA, FBXW9, GADL1, OR5F1, SLC23A1, SNTB2, HECTD2, MORN3, EPHX4, UCP1,
CCDC149, LAMC3, HUWE1, HCRTR1, CD207, EGFL8, OR51G1, BNIP1, SRMS, FA2H, COX4I2, LIPE, ICA1, ASPHD2, RHOBTB1, CALCB, MRPL9, CIDEB, ITFG1, SCYL3, SLCO4A1, RNPEP, SPATA31D4, OPCML, PLEKHD1,
GOLPH3, SASH3, ADPRH, OOSP2, OR2D3, GDF3, WNT9B, LTV1, TEX264, CEP83, GIPR, CADM2, PNLIPRP2, GPR31, A4GNT, BCL11B, ST6GALNAC5, ATP5PF, RMC1, METTL26, MICOS10, ADSS1, WHRN, PALM2AKAP2, TERB1,
TAFA1, ARMH1, CCDC92B, LRRC8C-DT, ACACB, EIF1B, GLB1L, DEFB124, MANSC4, NOL4, PRMT3, CLDN5, RABEP1, EID2, ACSL3, CEP162, SRPRA, SERPINB2, LSMEM2, GART, OR56B1, RPP14, IFT38, MMACHC, PRCP,
PASD1, ESD, NUDT13, STK4, SFXN2, EML2, SLC46A3, MPEG1, MBD4, CTNNBL1, SMIM30, BCLAF1, RIN2, ZNF592, CRHR2, PLGRKT, KLF8, MATN4, ACVR2B, PUS1, SMOX, OR56B4, BCAS3, ZBBX, ASTE1,
PRDX5, ABCA4, ZNF879, ATG4A, ITGB1BP2, KIF27, MTHFR, GIMAP7, NEK11, HEATR9, SDR9C7, CD274, COL20A1, AKAP7, RHBDL2, GTF3C2, TMIE, RBM47, AIM2, SDCBP2, TRPC5, GRAMD2A, CAPSL, TEX15, DAB2,
TUBB, MYNN, ARL4D, LOC105378220, PRSS35, MOGAT1, OR6C70, UNG, CCR1, MS4A3, OR52E6, SELENOM, XRCC2, IGSF3, FGB, SEC14L2, NIT2, RASGRP4, CDH19, GPR18, NTSR2, SKP1, DDX1, ZNF212, EPN3,
ZC2HC1B, NWD2, FBXO7, OFD1, MORN2, MED15, DICER1, TIRAP, ATE1, ADA, ADHFE1, KDELR3, SYCP2, IL36A, ARHGEF39, PHLDB2, ARMC12, RGMA, ATP5PB, EIF4E1B, CAMKK1, OR1S2, GGA1, LMX1A, CHPF,
LRRC37A2, LYPD8, UBL4A, LLPH, TAPBPL, TBCCD1, CWH43, EPGN, TGFB1I1, SLC45A1, ALS2CL, LIME1, CCDC182, CLASRP, TAC4, LEPROT, KIF9, SERPINB13, GP2, EXTL2, GRINA, NSUN2, TM2D1, CTF1, ACOXL,
ACBD5, SMYD5, MUC5AC, ZKSCAN4, KIF4B, ECM2, SLC27A5, SEC31A, GLMP, TBXAS1, GTPBP10, HOXB3, CNDP2, RPP21, FAM110D, SPX, TAS2R13, CMTR1, DNAJB11, KCNE3, CA12, ARRDC4, RPUSD1, MID2, SLC30A7,
PNISR, NOL6, DCUN1D1, CCL3, CCDC69, KPTN, PZP, TCHH, ADRB2, TEX13B, FABP1, HEATR4, COLEC11, CAMK4, PIGF, SORT1, IL36G, PCDHA5, CCDC12, CLDN6, EDAR, FOSL1, OR7C2, CYB561A3, HOXC9,
LRIT3, OR6K3, ZNF23, TBX4, SEMA3D, THOC1, GTSF1, ST3GAL4, GPR85, VWA5A, USP49, USP44, COMMD6, ANO9, STX19, RCVRN, SPRY2, PNLIPRP1, PITHD1, CEP170B, CAPN5, YIPF6, SGO2, TMEM94, WDCP,
LOC112694756, ACP7, DUSP13A, VMA12, SCHIP1, PLA2G2A, PBLD, CDH24, GATAD1, C8B, MRPL12, MUC19, SHOC2, TBC1D12, ANKRD61, LCN6, CCL20, ATP6V0A2, APOO, TIGIT, OR9Q2, DNAJC21, FER, CD38, FOCAD,
DNAH2, SPAG6, SLC22A7, MAP2K2, TTC6, IL6R, SLC44A3, RNF6, PFDN5, GNAT3, ZNF558, HAS2, MYCT1, SIRT2, PLD5, CCL8, P4HA1, CPNE8, TRIM13, TMEM176B, ANKRD22, SLC26A9, E4F1, ADAMTS9, ATP6V1F,
AGTR2, ZMAT4, MLH3, ZSWIM5, GGACT, CDK2, PGP, LRR1, PGLYRP4, OPN5, TOX4, OR5M3, ACTL6B, ACSL5, DECR1, TMIGD1, BICDL2, HEXD, TEX50, FAM90A19, TPD52L1, RIBC2, OR8B3, FCHSD2, KLHDC8A,
RIPPLY3, MESP2, IFNB1, PTPN20, KLK8, PROK1, MAB21L1, SSR2, KLHL41, EVX1, SV2A, DKK4, ACSF3, SMAD5, BRD4, LMNA, DPEP3, GBA2, LMTK2, MSANTD4, LIN52, MMP11, SLC35E4, SGCZ, KCNU1,
VLDLR, JCHAIN, B3GNT2, KRT77, KRT71, LRRC69, DLL4, SMC1B, TBC1D8B, FLII, FSD1, LRG1, ZBTB48, DSTYK, FOXA2, TXNDC8, KREMEN2, ZNF202, SMN1, TRIAP1, CISD1, PIGA, GBE1, RBBP7, TMEM18,
FAM131C, CDC42BPG, PCMTD1, SHROOM1, KIF5A, NEURL3, TMPRSS9, RNF144B, MRTFB, GPAT3, MARCHF8, CCDC192, NPY4R2, TIMM44, KRTAP11-1, FKBP15, GDPGP1, PCSK6, OR5J2, HGSNAT, ALG6, HOXA9, NRCAM, MORN5, EPHA1,
TAAR8, PTDSS2, RNF128, THAP1, TEX19, DIAPH1, CBX1, TBC1D9B, TMED5, TMED2, ADAM8, OR2V2, AQP8, CEP350, PLA2R1, MALT1, OR5T2, TM9SF2, SULT2B1, RAP1GAP2, TSEN34, ASAH1, ZBED3, NCAM1, CIB1,
AGBL2, GRIK5, ANXA9, OR51I2, ZNF395, APOA5, APCDD1, ALDH1A1, MICA, DHRS9, SHKBP1, IL23A, ANKRD45, CYP27B1, GPT2, RSPH3, TIPIN, FERMT1, SREBF2, ZSCAN29, NDUFA8, F8A1, SEPSECS, SLC16A4, SLC15A2,
SCAPER, EDEM2, CCL2, ZBTB43, TNNT3, ISG20L2, CXXC5, JTB, PDE6G, PTER, TXLNG, CCDC18, SMARCA2, ARHGAP5, DNASE2B, STXBP1, NHLRC1, PLEKHA1, GHRHR, C1QL4, NDUFAB1, SLC12A8, RGS22, MTMR10, PPM1B,
C3, MCMDC2, SOAT2, HTR3A, CNOT11, DSTN, DOK4, LPIN2, ELOVL3, RSBN1L, SPI1, MYH6, TUBGCP4, BTBD2, RO60, TLCD4, NEMP2, ITPRID1, LHFPL7, OPN1MW3, OR9H1, LPCAT4, PCNT, LMX1B, ARHGAP44,
NPTXR, ERH, OTOP1, RNF123, HELQ, AEBP1, NIT1, NUS1, MKRN1, MRPS18C, ABCG8, NCAPG2, MFSD6L, B4GALT3, BARHL2, LPAR5, SNRNP48, DNAH5, PITX1, CCDC82, FLOT2, CENPL, ARSK, INTS2, CHML,
FAXC, STX3, PFDN2, UMODL1, CA13, CANT1, BRINP3, BRINP2, ERN2, CILP, MUC6, THAP3, CABP4, GRXCR1, NKX2-3, ISOC1, PDE9A, CALCR, PHLPP2, TATDN2, ABHD12, PPP2R2C, SEMA4A, TKFC, YIPF1,
DARS2, DEPP1, SKIC3, GARIN5A
